GO term: nuclear retinoid X receptor binding
Species: Canis lupus familiaris
Database: Gene Ontology annotations
Description: Binding to a nuclear retinoid X receptor.
Identifier: GO:0046965
Synonyms: RXR binding
Parent terms: is a nuclear retinoic acid receptor binding
Aspect: molecular function
Evidence codes: IEA electronic annotation; ISS sequence or structural similarity

Genes annotated directly (1):
- HMGA1 (high mobility group AT-hook 1): enables, ISS; IEA

Genes annotated directly: enables, IEA (4):
- MED25 (mediator complex subunit 25)
- NR1H4 (nuclear receptor subfamily 1 group H member 4)
- TACC1 (transforming acidic coiled-coil containing protein 1)
- VDR (vitamin D receptor)
